# factor V deficiency

Organism: Homo sapiens
Source: Alliance of Genome Resources disease annotations
Evidence codes: IAGP association of genotype and phenotype; IEA electronic annotation; IEP expression pattern

A deficiency of blood coagulation factor V (known as proaccelerin or accelerator globulin or labile factor) leading to a rare hemorrhagic tendency known as Owren's disease or parahemophilia. It varies greatly in severity. Factor V deficiency is an autosomal recessive trait. (Dorland, 27th ed)

Associated genes (3):
- F5 (coagulation factor V): implicated, IAGP PMID:11564077; IAGP | implicated via orthology, IEA based on F5 (Mmu), f5 (Dre)
- LMAN1 (lectin, mannose binding 1): implicated, IAGP PMID:9546392
- TFPI (tissue factor pathway inhibitor): marker, IEP PMID:18695002

Further genes annotated to more specific terms (1):
- PLAU (plasminogen activator, urokinase)

Identifier: DOID:2216
Synonyms: Factor V Deficiencies; hereditary hypoproaccelerinaemia; labile deficiency; labile factor deficiencies; Labile Factor Deficiency; LOW FACTOR V
Parent terms: is a autosomal recessive disease; is a hemorrhagic disease; is a Inherited Blood Coagulation Disease; is a Coagulation Protein Disorders
Child terms with annotated genes: Quebec platelet disorder (1)
